# facial paralysis

Organism: Homo sapiens
Source: Alliance of Genome Resources disease annotations
Evidence codes: IEA electronic annotation

Severe or complete loss of facial muscle motor function. This condition may result from central or peripheral lesions. Damage to CNS motor pathways from the cerebral cortex to the facial nuclei in the pons leads to facial weakness that generally spares the forehead muscles. FACIAL NERVE DISEASES generally results in generalized hemifacial weakness. NEUROMUSCULAR JUNCTION DISEASES and MUSCULAR DISEASES may also cause facial paralysis or paresis.

Associated genes (10):
- TUBB4B (tubulin beta 4B class IVb): implicated via orthology, IEA based on TUB2 (Sce)
- TUBB3 (tubulin beta 3 class III): implicated via orthology, IEA based on TUB2 (Sce)
- TUBB6 (tubulin beta 6 class V): implicated via orthology, IEA based on TUB2 (Sce)
- TUBB8B (tubulin beta 8B): implicated via orthology, IEA based on TUB2 (Sce)
- TUBB (tubulin beta class I): implicated via orthology, IEA based on TUB2 (Sce)
- TUBB2B (tubulin beta 2B class IIb): implicated via orthology, IEA based on TUB2 (Sce)
- TUBB8 (tubulin beta 8 class VIII): implicated via orthology, IEA based on TUB2 (Sce)
- TUBB4A (tubulin beta 4A class IVa): implicated via orthology, IEA based on TUB2 (Sce)
- TUBB2A (tubulin beta 2A class IIa): implicated via orthology, IEA based on TUB2 (Sce)
- TUBB1 (tubulin beta 1 class VI): implicated via orthology, IEA based on TUB2 (Sce)

Further genes annotated to more specific terms (1):
- PPIA (peptidylprolyl isomerase A)

Identifier: DOID:13934
Synonyms: central facial paralyses; Central Facial Paralysis; facial palsies; Facial Palsy; Facial Paralyses, Peripheral; Facial Paresis
Parent terms: is a facial nerve disease; is a Paralysis
Child terms with annotated genes: congenital facial palsy with ptosis and velopharyngeal dysfunction (1); Bell's palsy (1)
